Organism: Mus musculus
Source: Gene Ontology annotations
Aspect: biological process
Evidence codes: IBA biological aspect of ancestor; IEA electronic annotation; IGI genetic interaction; IMP mutant phenotype; ISO sequence orthology; ISS sequence or structural similarity

Genes annotated directly (8):
- Bax (BCL2-associated X protein): acts upstream of or within, IGI with Bid PMID:14963330; IGI with Trp53 PMID:14963330; IGI with Bid PMID:23744079; IGI with Mtch2 PMID:23744079
- Bid (BH3 interacting domain death agonist): acts upstream of or within, IGI with Bax PMID:14963330; IGI with Mtch2 PMID:23744079; IGI with Bax PMID:23744079
- Camk2a (calcium/calmodulin-dependent protein kinase II alpha): acts upstream of or within, IMP (occurs in heart) PMID:23051746
- Mtch2 (mitochondrial carrier 2): acts upstream of or within, IGI with Bid PMID:20436477; IGI with Bid PMID:23744079; IGI with Bax PMID:23744079
- Naif1 (nuclear apoptosis inducing factor 1): involved in, IEA; ISO; ISS PMID:16378748
- Ppm1k (protein phosphatase 1K (PP2C domain containing)): involved in, IMP PMID:17374715
- Them4 (thioesterase superfamily member 4): involved in, ISS; IBA; IEA; ISO
- Trp53 (transformation related protein 53): acts upstream of or within, IGI with Bax PMID:14963330

Further genes annotated to more specific terms (12):
- Acaa2 (acetyl-CoA acyltransferase 2)
- Atf2 (activating transcription factor 2)
- Bcl2l11 (BCL2 like 11)
- Bloc1s2 (biogenesis of lysosomal organelles complex-1, subunit 2)
- Bnip3 (BCL2/adenovirus E1B interacting protein 3)
- Eya2 (EYA transcriptional coactivator and phosphatase 2)
- Nol3 (nucleolar protein 3 (apoptosis repressor with CARD domain))
- Rhot1 (ras homolog family member T1)
- Rhot2 (ras homolog family member T2)
- Slc25a4 (solute carrier family 25 (mitochondrial carrier, adenine nucleotide translocator), member 4)
- Stpg1 (sperm tail PG rich repeat containing 1)
- Vdac2 (voltage-dependent anion channel 2)

GO term: regulation of mitochondrial membrane permeability involved in apoptotic process
Any regulation of mitochondrial membrane permeability that is involved in apoptotic process.
Identifier: GO:1902108
Synonyms: regulation of mitochondrial membrane permeability involved in apoptotic cell death; regulation of mitochondrial membrane permeability involved in apoptotic programmed cell death; regulation of mitochondrial membrane permeability involved in programmed cell death by apoptosis; regulation of transport across mitochondrial membrane involved in apoptotic cell death; regulation of transport across mitochondrial membrane involved in apoptotic process; regulation of transport across mitochondrial membrane involved in apoptotic programmed cell death
Parent terms: is a apoptotic mitochondrial changes; is a regulation of mitochondrial membrane permeability
Child terms with annotated genes: negative regulation of mitochondrial membrane permeability involved in apoptotic process (4); positive regulation of mitochondrial membrane permeability involved in apoptotic process (11)
